# Late spermatocytes, Testicle

Organism: Homo sapiens
Source: singleCellBase
Tissue: Testicle

Markers, PMID 32283711 (1):
CETN3

Papers: scRNA-seq Profiling of Human Testes Reveals the Presence of the ACE2 Receptor, A Target for SARS-CoV-2 Infection in Spermatogonia, Leydig and Sertoli Cells
